# regulation of N-terminal peptidyl-methionine acetylation

Organism: Drosophila melanogaster
Source: Gene Ontology annotations
Aspect: biological process
Evidence codes: NAS non-traceable author statement

Any process that modulates the frequency, rate or extent of N-terminal peptidyl-methionine acetylation.

Genes annotated directly (3):
- Naa30A (N(alpha)-acetyltransferase 30 A): involved in, NAS PMID:26861501
- Naa35 (N(alpha)-acetyltransferase 35): involved in, NAS PMID:26861501
- Sbat (Sabbat): involved in, NAS PMID:26861501

Complexes and other annotated entities (1):
- NatC N-alpha-acetyltransferase complex: involved in, NAS PMID:26861501

Identifier: GO:1904663
Parent terms: is a regulation of protein acetylation; is a regulation of protein maturation
Regulates: regulates N-terminal peptidyl-methionine acetylation
